Compound: ALEXIDINE HYDROCHLORIDE
Species: Homo sapiens
Database: DGIdb

Targets (17):
- APAF1 (apoptotic peptidase activating factor 1): DTC
- USP2 (ubiquitin specific peptidase 2): DTC
- KDM4A (lysine demethylase 4A): DTC
- HKDC1 (hexokinase domain containing 1): DTC
- ATXN2 (ataxin 2): DTC
- UBE2N (ubiquitin conjugating enzyme E2 N): DTC
- GLS (glutaminase): DTC
- PLA2G1B (phospholipase A2 group IB): DTC
- TMPRSS15 (transmembrane serine protease 15): DTC
- WRN (WRN RecQ like helicase): DTC
- FEN1 (flap structure-specific endonuclease 1): DTC
- ATG4B (autophagy related 4B cysteine peptidase): DTC
- POLH (DNA polymerase eta): DTC
- USP1 (ubiquitin specific peptidase 1): DTC
- HSP90AA1 (heat shock protein 90 alpha family class A member 1): DTC
- IDH1 (isocitrate dehydrogenase (NADP(+)) 1): DTC
- TLR9 (toll like receptor 9): DTC
